Organism: Homo sapiens
Source: Enrichr library Jensen TISSUES
Set type: genes or proteins expressed in a tissue or cell type
Resource: http://tissues.jensenlab.org/

Genes (54):
GOLT1B, RITA1, TFDP3, ZYX, SMR3B, PCYT1A, MPG, MPI, WDR55, PPA1, SLK, MGAM, WDTC1, AMY1A, AGL, GUSB, NSL1, PLD1, AMY1C, P4HB, TBL1XR1, ABI2, CHPT1, SUGP1, ISCA2,
ALB, CEPT1, SLC7A3, IPPK, ISCA1, MDH1, MANBA, DECR1, AMY2B, RAN, PXYLP1, GOLT1A, RMRP, SCP2, UGP2, NAA15, AMY2A, FBP2, EIF3M, ABI1, TRIM46, AASS, ABI3, WNT10A, CFAP97,
ADH1A, PCYT1B, AMY1B, ORM2

Set: Endosperm
